# bronchogenic carcinoma cell

Organism: Homo sapiens
Source: Harmonizome dataset TISSUES Curated Tissue Protein Expression Evidence Scores
Set type: tissue
Association: protein-tissue associations by integrating evidence from manual literature curation
Measurement: association by literature curation

Any of a large group of carcinomas of the lung, so called because they arise from the epithelium of the bronchial tree. Four primary subtypes are distinguished: adenocarcinoma of the lung, large cell carcinoma, small cell carcinoma, and squamous cell carcinoma. (BRENDA Tissue and Enzyme Source Ontology, BTO_0002061)

Genes (27):
- ASH1L (ASH1 like histone lysine methyltransferase)
- ATAD1 (ATPase family AAA domain containing 1)
- ATAD3A (ATPase family AAA domain containing 3A)
- ATP6V1F (ATPase H+ transporting V1 subunit F)
- ATRIP (ATR interacting protein)
- C14orf93 (chromosome 14 open reading frame 93)
- CBFA2T3 (CBFA2/RUNX1 partner transcriptional co-repressor 3)
- CRMP1 (collapsin response mediator protein 1)
- EPCAM (epithelial cell adhesion molecule)
- FAM76B (family with sequence similarity 76 member B)
- FOS (Fos proto-oncogene, AP-1 transcription factor subunit)
- GUF1 (GTP binding elongation factor GUF1)
- HOXB7 (homeobox B7)
- HTR1A (5-hydroxytryptamine receptor 1A)
- HUNK (hormonally up-regulated Neu-associated kinase)
- KIF14 (kinesin family member 14)
- KIF16B (kinesin family member 16B)
- KMT2A (lysine methyltransferase 2A)
- NUDT6 (nudix hydrolase 6)
- PRRC2B (proline rich coiled-coil 2B)
- RPS27A (ribosomal protein S27a)
- TARS1 (threonyl-tRNA synthetase 1)
- TRAF3IP3 (TRAF3 interacting protein 3)
- UBA52 (ubiquitin A-52 residue ribosomal protein fusion product 1)
- UBB (ubiquitin B)
- UBC (ubiquitin C)
- XPA (XPA, DNA damage recognition and repair factor)
